Organism: Homo sapiens
Source: Harmonizome dataset GWASdb SNP-Phenotype Associations
Set type: phenotype
Association: gene-phenotype associations by manual GWAS curation
Measurement: genetic association by data aggregation from genome-wide association and other genetic association studies

Genes (63):
ACKR1 GGT1 LUC7L SLC22A12 NRXN2 CCND3 TMPRSS6 SLC2A9 ABO G6PD SH2B3 HFE LIPC RCL1 PSMD3 ABCG2 ALPL PNPLA3 GP1BA MARCHF8 GCKR GPLD1 THPO PRKAG2 SLC14A2
TNFRSF13B THRB TIMM23 ALDH2 DOCK7 HBA1 DENND4A TMEM79 BRAP SAMM50 UBE2L3 WDR72 CDK6 RPS11 XPO7 TERT LRP2 PRKCE TYMP CCDC162P TFR2 CETP BAZ1B MMP26 ITGA4
GALP NCAPH2 MMP25 EPO FAM234A ABCA1 APOC1 TPM4 ZAN MYB SLC17A3 TFRC SPTA1

Gene list: abnormalities of placenta or umbilical cord
An abnormality of the placenta (the organ that connects the developing fetus to the uterine wall) or of the umbilical cord (the cord that connects the fetus to the placenta). (Human Phenotype Ontology, HP_0001194)
Link: http://jjwanglab.org/gwasdb/gwasdb2/gwasdb2/go_trait/HP:0001194
